Disease: mitochondrial complex IV deficiency nuclear type 3
Species: Caenorhabditis elegans
Database: Alliance of Genome Resources disease annotations
Description: A COX deficiency, benign infantile mitochondrial myopathy that has material basis in homozygous or compound heterozygous mutation in the COX10 gene on chromosome 17p12.
Identifier: DOID:0070492
Synonyms: MC4DN3
Parent terms: is a autosomal recessive disease; is a COX deficiency, benign infantile mitochondrial myopathy
Evidence codes: IEA electronic annotation

Associated genes (1):
- cox-10 (Protoheme IX farnesyltransferase, mitochondrial): implicated via orthology, IEA based on COX10 (Hsa)
